GO term: galactose 3-O-sulfotransferase activity
Species: Danio rerio
Database: Gene Ontology annotations
Description: Catalysis of the reaction: N-acetyllactosamine + 3'-phosphoadenosine 5'-phosphosulfate = 3-sulfo-N-acetyllactosamine + adenosine 3',5'-bisphosphate. N-acetyllactosamine residues are found in a number of different carbohydrate types. N-acetyllactosamine can also be written as Gal-beta-(1,4)-GlcNAc.
Identifier: GO:0050694
Synonyms: Gal-3-O-sulfotransferase activity; galactose 3-O-sulphotransferase activity
Parent terms: is a sulfotransferase activity
Child terms with annotated genes: galactosylceramide sulfotransferase activity (5)
Aspect: molecular function
Evidence codes: IBA biological aspect of ancestor; IEA electronic annotation

Genes annotated directly (5):
- gal3st1a (galactose-3-O-sulfotransferase 1a): enables, IEA
- gal3st1b (galactose-3-O-sulfotransferase 1b): enables, IEA
- gal3st2 (galactose-3-O-sulfotransferase 2): enables, IBA; IEA
- gal3st3 (galactose-3-O-sulfotransferase 3): enables, IBA; IEA
- gal3st4 (galactose-3-O-sulfotransferase 4): enables, IBA; IEA
